Organism: Homo sapiens
Source: Gene Ontology annotations
Aspect: molecular function
Evidence codes: IBA biological aspect of ancestor; IDA direct assay; IEA electronic annotation; ISS sequence or structural similarity; TAS traceable author statement

Genes annotated directly (7):
- AKAP5 (A-kinase anchoring protein 5): enables, IDA PMID:10939335; IBA
- CAMK2A (calcium/calmodulin dependent protein kinase II alpha): enables, ISS; IEA
- GRIA1: enables, IEA
- HIP1 (huntingtin interacting protein 1): enables, TAS PMID:20074057
- PTPN4 (protein tyrosine phosphatase non-receptor type 4): enables, IEA
- RASGRF1 (Ras protein specific guanine nucleotide releasing factor 1): enables, IEA
- SYNDIG1 (synapse differentiation inducing 1): enables, ISS; IEA

Complexes and other annotated entities (1):
- Amyloid-beta protein 42 oligomeric complex: enables, TAS (negatively regulates synaptic signaling) PMID:18367618

Further genes annotated to more specific terms (40):
SHANK1, SHANK2, CACNG4, NETO1, CACNG3, PRNP, CDK5R1, DRD2, RAPSN, NHERF1, FYN, HOMER1, IGSF11, CACNG8, DLG2, SQSTM1, GRIPAP1, NSF, NETO2, CACNG2, FLOT1, ADORA2A, NEDD4, HOMER2, MT-ND2,
NECAB2, PTK2B, NHERF2, NSG1, DLG1, SRC, OPHN1, SHISA6, DLG3, MAP1A, CDK5, SHANK3, DLG4, HOMER3, CALM3

GO term: glutamate receptor binding
Binding to a glutamate receptor.
Identifier: GO:0035254
Parent terms: is a signaling receptor binding
Child terms with annotated genes: ionotropic glutamate receptor binding (30); G protein-coupled glutamate receptor binding (10)
